PMC10121712-41467 2023 37437 MOESM21 ESM.xlsx-IRM injury-Down
Homo sapiens, Enrichr library Rummagene signatures

Study: PMC10121712
Set type: gene sets mined from supplementary tables of open-access papers
Resource: https://rummagene.com/

Labelled down (41):
INKA1 NRIP1 ELMO1 TMEM119 TSPAN13 LRBA SUSD3 TUBA1A RHOB TGFBR1 GFM2 ADRB2 CST3 CMTM6 PTGS1 CALM2 CAMK2N1 JUND GPR34 SELPLG FSCN1 RGS2 SLC2A5 STING1 HPGD
CX3CR1 CD164 IVNS1ABP ECSCR ABI3 GLUL BIN2 F11R YWHAH JUN P2RY12 VSIR RNASE4 SOX4 GOLM1 P2RY13
